Charcot-Marie-Tooth disease type 4A
Xenopus laevis, Alliance of Genome Resources disease annotations

A Charcot-Marie-Tooth disease type 4 that has material basis in mutation in the gene encoding ganglioside-induced differentiation-associated protein-1 (GDAP1) on chromosome 8q21.

Identifier: DOID:0110185
Synonyms: Charcot-Marie-Tooth disease, demyelinating, autosomal recessive, type 4A; Charcot-Marie-Tooth disease, demyelinating, type 4A; Charcot-Marie-Tooth neuropathy type 4A; CMT4A
Parent terms: is a Charcot-Marie-Tooth disease type 4; is a autosomal recessive disease
Evidence codes: IEA electronic annotation

Associated genes (1):
- gdap1.L (ganglioside induced differentiation associated protein 1 L homeolog): implicated via orthology, IEA based on GDAP1 (Hsa)
